epithelial cilium movement involved in extracellular fluid movement
Gallus gallus, Gene Ontology annotations

The directed, self-propelled movement of cilia of epithelial cells. Depending on the type of cell, there may be one or many cilia per cell. This movement is usually coordinated between many epithelial cells, and serves to move extracellular fluid.

Identifier: GO:0003351
Parent terms: is a cilium movement; is a extracellular transport; is a microtubule-based transport
Child terms with annotated genes: epithelial cilium movement involved in determination of left/right asymmetry (4)
Aspect: biological process
Evidence codes: IBA biological aspect of ancestor; IEA electronic annotation

Genes annotated directly (4):
- SPAG17 (sperm associated antigen 17): involved in, IBA
- CCDC40 (coiled-coil domain containing 40): involved in, IEA
- DNAAF2 (dynein axonemal assembly factor 2): involved in, IBA
- CCDC103 (coiled-coil domain containing 103): involved in, IBA

Further genes annotated to more specific terms (3):
CCDC39 OFD1 LRRC6
